Organism: Homo sapiens
Source: TFLink, small- and large-scale evidence (part 3 of 3)

Targets, continued:
TPBG, OCIAD1, SATB1, ARPC5L, DENND2B, NEU1, SECISBP2L, UNK, CDT1, CHURC1-FNTB, SMIM5, TUT1, CETN3, COMMD4, EIF1AD, NIN, LPCAT1, PYROXD1, RMDN1, SLC46A3, TIMMDC1, DNAJC2, APRT, MITD1, FAM221B,
SLMAP, BLOC1S5-TXNDC5, MAP3K7CL, EGR1, NUS1, DEPDC4, GOLGA8B, PLEKHJ1, MRPL27, CCDC159, GNPAT, AFF2, MAF1, EXD2, FAM199X, ZNF142, WASHC2C, RIPK2, CATSPERG, ROCK1, HACD3, DCAF13, KAZALD1, SUN1, MYD88,
GTPBP3, LNPK, PLEKHA8, ZBTB49, LRRFIP1, CTDSP2, VEGFB, DOT1L, MAPK14, EDIL3, KPNB1, FAM76A, HSPB1, POP5, ELF4, ITCH, STX1B, AGPAT3, FKTN, CRACR2A, SCYL1, RAB2A, CAMTA2, SIL1, PSMG4,
FGF9, TIMM22, YTHDF1, CDK5, RIGI, LEPROTL1, ZNF385A, KCNJ5-AS1, RTL8A, FRMPD1, CCDC77, WDR7, NOL4, DDHD2, ZNF324, TMEM64, NSFL1C, GALNT4, CCDC121, MED20, EPB41L5, CIZ1, TTI1, SMC4, ERG28,
PARP12, SLC2A6, HINFP, DPP8, APBA3, RNF217, COPS8, FBL, STARD3NL, OFD1, THAP10, MDN1, PMEL, SPAG9, SCAMP3, CDC123, PPT1, PER2, ACBD7, CLP1, MTAP, TMEM183A, IPO8, ZEB1, SRP72,
SH2B3, PKIG, SNAPC2, NIPA2, SLC25A6, VILL, RFC3, PRR14L, CLK1, SLC29A1, COX14, KCTD21, PSAP, LRRC42, C21orf91, RBM28, AXDND1, POGLUT1, PPP4R2, RGS2, PPP2R2D, SHC1, WDR87, UPF1, USP42,
PUM3, KCNQ3, RPS8, SPATA33, HECW1, PRPF38B, NDUFA7, TTC31, MTERF2, NRAS, PTGES2, PLXDC2, MYO18A, AP3S2, CEP68, C11orf24, GLT8D2, CENPX, PALB2, EIF4B, TIMELESS, ZNF713, NAA50, DHRS7, FMR1,
KCNH3, ARMC2, C8orf76, PRMT2IP, ZNF26, RUNDC1, XKR6, MAPKAPK5, BRMS1, RAB30, TSR3, ZBTB35, BIRC5, TMEM97, REXO2, AKIP1, ARHGAP17, REX1BD, RB1CC1, CNOT1, MIB2, TEF, PPP1R8, NPHP4, SKIC8,
GSTZ1, ZNF546, GPKOW, PACRG, RASA1, MAP3K1, PARP11, ZMIZ2, UNC79, RPL31, SLC16A3, PCNT, ABHD14B, HOMER1, GPR19, ANKLE2, CHMP1B, NBL1, XYLT1, YWHAG, NEK7, ZNF276, DGAT1, CORO7, BLTP1,
PAK4, DIAPH1, HAUS8, SIKE1, MARCHF10, FANCG, GORASP2, COX4I1, DHX8, INO80B-WBP1, DNAJC5, FBXO36, DYM, NOL12, UCP2, ABHD8, SLX9, PIGV, RBM6, LGR4, SCAMP5, MXD4, DRC3, KPNA4, PRPF19,
ZYG11B, ODAD3, SH3BGRL3, ZNF569, HNRNPAB, ZNF573, RAD54L, HMOX1, ZDHHC8, PTDSS2, FAM117A, PKM, EFCAB6, ZNF438, ZNF570, FOXJ2, FAM193A, CASD1, RFC5, UBE2D4, FAS, C11orf68, LOC102724594, PDS5A, TIAM1,
CYBRD1, PHYKPL, GON7, SEC63, IFRD2, GART, ALG10, TLCD3B, ZNF586, ITGB1, UQCR11, MPC1, AVEN, DCAF6, UBTF, DOHH, LZTFL1, BZW1, VIRMA, CHMP4B, NDEL1, PCYOX1L, PIAS3, SIVA1, CCDC150,
FKBP14, REEP4, NBN, EHBP1L1, PSPH, AK2, PIGT, UBA52, HDGFL2, PIGN, APOLD1, D2HGDH, MAP9, RGS7, ABCC1, TMEM69, FANCI, ATP5F1E, XPO6, ARFGAP1, CHAMP1, ATL2, PACS2, CASZ1, RPL12,
ICE1, SLC22A5, PPP6R2, RPL26, CENPC, PAPOLG, RAB3IP, FBXO11, GSR, FCSK, STX16-NPEPL1, ACTR1B, PGBD2, ZNF300, CLASP2, FAM78A, CNOT9, LTO1, NAIF1, SERPINI1, TSLIG3B, NSL1, QDPR, INO80, IQGAP1,
KANK1, APEX2, STMN3, DECR2, PURG, APOO, PRKCB, B9D1, ARL16, TPRA1, RPS19, GSDMD, HEY2, WLS, PKD2, CKS1B, KRTAP9-6, PPP5D1P, NECTIN3, IRAK1, NUBP2, TRIM11, SLC2A4RG, ERRFI1, ATP6V1E1,
PCBD2, DUS2, ZNF286A, TM9SF1, COPG2, PGAM1, RBM45, FRMD8, TBC1D9B, RNF103, ARAF, CENPK, PTGS1, CTNNA1, DNMT1, PALS2, LRRC49, DOCK7, SNAP47, ZNHIT6, VWA8, MEX3A, SGTB, DYNC2I1, CUL4A,
NDUFS2, COX10, DDX10, COASY, DSTN, ATP6AP2, STIMATE, BTG1, STRBP, KLHL9, UBAP2, PPP2R1A, LIME1, PTPRD, RPL37A, JDP2, PUSL1, EDRF1, DYNLRB2, SETBP1, RPL19, SP4, ZNF335, SHARPIN, INO80B,
ANKMY2, ENO3, TBC1D9, CHST11, STARD7, PHOSPHO2, HSD17B4, UBE2W, NXN, APPL2, SNRNP35, BATF3, TYMS, COA1, JKAMP, STAG2, BICD2, RAMAC, CA3, APBB3, AIP, MRPS7, NIP7, ZNF565, BAG3,
CDR2L, ZSWIM7, DDX39A, DMD, RBX1, AFTPH, ABHD10, TMEM87B, UNC45A, TRMT61B, AAMP, MTPAP, ZSWIM9, PHKG2, ACSL4, METTL8, SFSWAP, AP3D1, AKT2, USPL1, UBE2V2, WDR6, VIPAS39, SRSF5, RILPL1,
SH3YL1, BRI3, ZNF431, SLC43A3, HACD1, GLYCTK, NEDD1, ZDHHC4, HPS4, MYO6, DUSP22, MCM4, CCDC7, PPEF1, C18orf54, ZNF136, DGKQ, FAM219B, RBM15, EIF2S1, SNAPC3, VCPIP1, ZDHHC7, ATF4, CD46,
RNFT1, KPTN, PUM1, EIPR1, ZNF280D, NCOA7, GTF2H5, SNRNP27, ZHX3, LSM12, NXF1, TMEM209, YKT6, HOXC4, DNAL1, PABPC1, MICU1, BCL7C, IFT22, UBE4A, RMI2, AUTS2, LYST, COQ6, WDSUB1,
FARP1, FJX1, FOXN3, SAP30, RING1, PHF10, RMND5A, ANKRD50, ARF3, ZFYVE28, TMEM44, RBM19, EIF2AK4, ZNF84, MIS12, RGS16, NT5DC2, RNF6, FADS1, RANGRF, WIZ, ABLIM1, DDX49, CAT, USP33,
SGO1, G3BP2, DDX31, EI24, PSMA4, NDUFA8, AP5B1, BLM, UBXN2A, LIG1, ADAMTSL5, DCUN1D2, FAM81A, KIF18B, STT3A, HMG20A, BCL9, ZNF397, SRSF3, ENDOV, ZKSCAN2, MYBBP1A, TMEM203, SLC35F5, PLTP,
ELMOD2, SEPTIN11, IRF1, FXN, ZNF550, NBAS, DBI, PIBF1, GTF3C1, PSTPIP2, RRP1, TMEM106C, PAXBP1, HOXB2, SH3BP5L, GOT1, ZNF106, FBXW8, PPP1R13L, CKAP2, TBL2, VPS52, ZNF311, MICB, DESI2,
NEMP1, MASP2, CAMK2G, DCPH1, CDCA3, ACADM, ATP5PB, MT-ND5, MYO1B, SLC25A24, MAEA, PCMTD2, SSR2, SNX17, CACHD1, DUSP6, TLNRD1, AGA, HERC4, ZNF850, CEP63, RPLP0, SMTN, AUH, GMNC,
PARP10, TAMM41, VPS29, HIBADH, NSD1, PREP, NEURL2, C11orf65, TMTC3, TBC1D16, SOCS7, FRMD6, FYRD1, BCL10, HMGXB3, ZGPAT, LCMT1, GRK3, INTS8, CRIPAK, ZNF706, NCBP1, GPX4, LIPT2, SSC4D,
KLHL17, KRCC1, WDR12, LETM1, C22orf46P, USP49, CTDSPL2, EXOSC3, KIF3B, LMNA, SARS1, MTRF1L, RTN4RL1, KCTD5, C6orf89, SLC25A39, PPHLN1, ZNF568, GNAI3, ANP32B, RNF135, ZC3H7B, COG2, FAM111A, FRG1,
LIN7B, HIF1AN, SCO2, CLTA, H2AC7, GADD45B, TLCD1, PATZ1, THRAP3, RXRA, ZNF516, FBRSL1, B4GALT6, GLCE, MFSD11, TMEM106B, PPA1, DNAJB11, TOMM7, WAS, ZNF696, ARHGEF7, JADE2, ECE2, PFKFB4,
MRM3, PLK4, MYL12B, INTS10, TLK2, ZNF846, GPR137, ARHGAP11A, ERLEC1, SLC25A36, UGGT1, GTF3C2, SLC22A23, GTF2B, TRAPPC1, PTDSS1, NAMPT, TBC1D24, DNAJB12, PET117, GRINA, ZNF786, SLC19A1, HSPE1-MOB4, PCCB,
FOXA1, CEBPZ, EXOC1, C8orf44, MRPL4, SPTBN4, NOCT, P3H4, PSME1, PPIL4, MGAT5, TMEM38A, ELOB, EBF1, ANAPC11, DDX19B, C5orf24, RSRC1, NDUFA12, POLR2M, STARD10, SUGP1, COX11, DDX42, WDR35,
SMC1B, SLC25A12, FAABTP, RASSF4, ULK3, EXO5, ANKRD44, PDZD2, PALLD, TTC14, NDUFB6, SS18L1, MED8, NEURL1B, RBM7, MMAB, RWDD4, IL6ST, CRY1, AKAP11, SIPA1, CTU1, KCTD2, RSL24D1, PPFIBP1,
CERS2, CREB3, THOC7, CAPRIN2, PLK2, MIER1, ADARB1, BRWD3, MXRA7, PNPLA4, MIEN1, RASIP1, EMC6, GMPPB, EIF3K, JMJD6, TMEM18, TMSB4X, TRIAP1, PARP9, CHCHD2, SNCA, SUGT1, RCBTB1, SECISBP2,
RIOX2, MRPL33, OGT, RNF138, EFNB1, ROMO1, SHCBP1, TRIM8, CITED2, FUS, SYNJ1, PRKAR1B, ICMT, MTRFR, PPARA, TIGD3, FDXACB1, RPUSD3, PSMD8, SHPK, PCMT1, TSHZ1, DGKD, PHOSPHO1, SYNGAP1,
SAXO1, LRIG1, IKZF2, FMN2, ZIK1, EEF1AKMT4, TTC21A, ELP2, KIAA1191, MANEA, GVQW3, LUC7L2, TPST1, NXPE3, BUD13, ZNF41, YRDC, CBX1, POLR3B, ASB3, DNAI4, ZRSR2, EDARADD, HSCB, QTRT2,
IL21R, LYPLAL1, METTL3, CYLD, ZNF2, ACVR1B, ZMPSTE24, FIP1L1, KCTD13, SEC23B, STKLD1, LAMP1, PTBP2, NMD3, FMNL2, CD109, ABHD14A-ACY1, PRMT9, ZNF740, RBFA, DUS3L, GPCPD1, DGLUCY, GNG10, CYTH1,
KMT2E, GTPBP8, DHFR, MICAL2, EYA4, DLAT, DNAJC24, MFN2, RAB28, LHX4, GPAT3, DDIAS, PPP1R16A, ENSA, SLC3A2, BORCS7, ZNF518B, STK32C, RIMS2, SLC2A13, RANBP6, ISCA1, GMFB, UBR7, TOB2,
ARID3B, EEF1A1, CNPPD1, L3HYPDH, ZNF395, KDM2A, SHLD2, NAA80, JAGN1, RFXANK, TRMT5, HNRNPA0, VCF2, MARF1, CDC14B, ARHGEF3, ATF5, TRPS1, ATP2A2, FBXO24, ZCCHC9, ASTN2, ZBTB5, ZNF423, MSH5,
LRRC8B, MAD1L1, MYL5, ATF3, ASNSD1, XRCC5, PDZD8, SYNE1, CRLS1, WEE1, VPS45, CCDC71L, TRAPPC9, WDR91, ADD1, TCF4, SESN3, CSRNP1, PET100, OARD1, STIM1, SF3B5, KATNA1, TIMM21, DENR,
DVL2, WDR11, MAN1A2, PPM1A, ZNF558, TUSC2, HNRNPD, TMBIM6, DCAKD, RBM24, KIAA0753, TAF7, NDUFAF8, ABTB3, NOL3, KPNA3, CDCA2, JTB, CCDC85C, PALS1, AQR, XPA, CLCN7, GFOD2, PLAGL1,
MOB1A, CEP95, TMF1, TMED2, KHNYN, MAGIX, CYREN, CA11, PLOD1, PPFIA1, CTNNB1, F2R, COPB2, ZNF628, FCHO2, TOE1, ATP10D, HDHD3, HSPA1L, PINX1, TUBB4B, RIMKLB, HOMEZ, UGP2, ZNF3,
SMARCC2, SDAD1, OST4, SEC23A, WDR62, PABPC1L, ABCB8, NOL10, ETAA1, ZNF671, FAM120A, ZNF655, RALGPS1, ZNF891, CELF2, DNM2, SLC35G1, RNF2, TWF1, ARVCF, RDH11, TMEM184B, RBM10, RPUSD2, IRF2BP2,
SMURF2, DEGS1, HYCC2, RBIS, PTS, NDUFAF1, PQBP1, PLOD3, ZNF576, HBP1, CREM, CCDC3, TAP2, CISD3, HUS1, BTBD7, GTF2H3, WDR45, ZNF420, RNPEPL1, COMMD2, KDELR2, TMEM170A, LYSMD4, TRIM41,
HPS5, CHML, SEC24A, JUND, MRPL44, SHPRH, DCAF5, SCLT1, SEH1L, LAMTOR5, PRCP, MAP3K14, ANKAR, LHFPL2, CIAPIN1, NAA25, CEP112, ALDH3B1, KHDRBS1, NKAP, MAD2L1BP, RHEB, SERTAD3, ADAP2, IL15,
CCDC71, CELSR2, GGA2, CENPB, RFLNA, INSIG1, ATP6V1B2, ZC3HAV1, TRIM32, PEX16, PRPF6, ANKRD39, LRP12, RIC8B, BMI1, RHCE, ARRDC3, THBS1, GDPGP1, ZNF224, LPIN1, MRFAP1L1, AP3M1, KMT2B, NUP37,
AK5, ENY2, GNB2, USP28, METRN, MRPS35, ASH1L, KIAA0513, USP39, RNF216, UBE3B, POFUT1, CDKL1, PTGES3L, RMI1, TMEM107, TBC1D23, TARS3, MYL6, ZNF785, BCL3, DNAJB1, MZT2A, RASGEF1B, PSMB3,
CREB3L4, TSR2, LGALSL, SF3B3, STAU2, TTLL11, CDK2AP1, WDR25, PLAA, GCN1, PSMA3, CLPTM1L, SPSB3, EIF3H, INPP5E, CCNF, MRPS17, RNF123, AIMP2, PAN2, SPCS2, ANXA2, MARS2, DCAF16, CCNY,
VMA22, CIC, ZNFX1, NUB1, PHF21A, TAX1BP1, GALNT6, ATP5F1A, ATP23, MED4, ORC4, HEXIM2, GPBP1L1, EAF2, ZCCHC2, RAB24, IBA57, DHX16, ACAP2, NT5C3A, BIRC3, GCLM, C19orf38, ATP5MF-PTCD1, ACVR2B,
ENDOG, NEK4, STK17B, ZFP90, TBC1D14, DCHS2, ATMIN, MFHAS1, SIRT1, NUP43, MAFF, PRKAG2, PPAN, YTHDF2, PMS2, CFAP77, RPAP3, ACAA1, ARL6, ZNF256, SGMS1, CPEB3, ALDH9A1, HMGN4, FDFT1,
RAB22A, ZNF263, ZNF444, PIGA, GNL3, ZNF865, SLC25A13, ME2, SIDT2, ZFAND3, DCXR, FBXL4, CALR3, CDON, DNAAF5, HOOK2, ANG, PHRF1, CPTP, DDAH2, TRIM44, PREX1, NFKBIZ, CCT2, RO60,
PON2, CTSA, KLHL42, GAREM1, ZNF564, PAXX, PDCD11, KDELR1, CDKAL1, MTRES1, RABEP2, RAE1, PPM1G, RBM20, SGTA, INTS15, HCFC1R1, ANTKMT, UTP15, ZNF410, ZNF562, VIM, TTC3, FBXO46, HNRNPC,
INKA2, PRPF31, EPG5, CENPO, PDCD5, USP8, TATDN2, ATG7, CAMSAP2, IKZF5, MPZL1, ACACA, RAB9A, SMIM14, ATP6V1D, DDX55, TMEM67, SKIL, SLC23A2, DHX38, HMGB2, TMEM167B, RHBDD3, SEMA4B, IZUMO4,
TOB1, ASCC2, NRM, PRDX2, SLX4IP, ACLY, GTF2H1, UBAC2, SNX12, SAMD11, PRR4, RTN4, GGNBP2, NKTR, UBE2Q2, MUS81, ARL2, MAP2K2, NRDE2, TPR, TNFAIP1, GNPTG, KHDC4, TRMO, IRX5,
TRAPPC14, PIP5K1C, C16orf95, PPID, DCLRE1C, SLF1, TSKU, PIGM, STXBP4, TNS1, HABP4, LAMTOR2, STX10, SCCPDH, CCDC184, TSPAN17, ATXN7, GIN1, RNF170, PSMB7, PSD, FKBP10, APOM, AZIN1, INO80C,
MICAL3, PARK7, ABCF2, SEC62, NUDT4, TSNARE1, RNF113A, INTS5, MCM5, ZNF362, STC2, ARMCX5, TMCO1, FOXP4, CSNK1E, SKIDA1, MAT2B, MIIP, ACOX1, MFN1, CISH, ABCC5, PKDCC, SS18, NUP88,
AFF3, MAGOHB, CASKIN2, PASK, PIGU, CCDC92, ABCB6, ARB2A, P4HA1, LMO4, GCFC2, EOLA2, TOM1L2, ERO1A, PHF19, ZNF197, TEX10, CYB5R5, DNAAF1, DONSON, FASTKD5, CNOT10, ARFIP1, ARHGAP4, KRABD4,
HIRA, METTL2A, SALL1, HARS1, SHKBP1, ANAPC10, BPTF, MRPS28, NOL6, DHODH, PRICKLE4, CR1, SH3GL1, CEP295, BAK1, LTBP1, WDR36, NAP1L1, DEPDC5, SP3, ERCC3, RASL11A, LIG3, CCDC42, FAM234A,
RPL22, PSME3IP1, ALDOA, FBXO15, METAP2, UQCC6, VPS13B, TLE3, ANAPC13, RUFY2, RIPOR2, MICU3, HPS6, SLC36A1, ARHGEF18, SEC22B, WDR33, B3GAT3, RCL1, DDX54, H2AZ1, CEP250, NUDCD2, LMAN2L, SKAP2,
SCAF4, SLC35B4, UBN2, WDR20, RNF215, ALG5, MMADHC, ZNF540, S100A2, MACROH2A1, AGGF1, CLSTN1, PCM1, TM9SF3, DENND3, USF2, PWP1, MEX3B, GTF2E1, POMGNT1, MZT2B, CPNE3, TALDO1, DLEU1, ZNF12,
ELF2, USP3, EMC8, ELMOD3, CAMK1D, TTC7A, TNPO2, CCDC88A, CDC45, SNX24, SPECC1, LACTB, CDADC1, MDM4, TRIT1, KAT2B, PFKM, FKBP4, MVK, BPNT2, SYT7, ZNF354B, DCUN1D1, RPAP2, OAS3,
RECQL5, LSM5, USHBP1, TSEN15, RAD21, TANK, MPRIP, IFT52, B3GALNT2, EME2, PLEKHA3, OGFOD3, VMA12, NUP160, ZNF839, GCAT, ANXA2R, EIF4G2, ACOT13, MAPK10, TPRG1L, BAZ1A, SH2D5, RPS6KB2, TACC1,
ACBD4, ACOX3, SCOC, SHOC2, LRIG2, TIGD1, RBPJ, CHKB-CPT1B, BRCA2, FADS2, PARVB, FAM91A1, CAPRIN1, DDX18, PCGF2, AEN, EIF4E2, TOP2B, ZNF35, STXBP5, DNAJA2, RLF, EDEM3, TLN2, H1-4,
PGPEP1, TMEM185A, TMEM52, SS18L2, SOX13, MAN2A2, SGK3, BEND5, ADHFE1, ANKRD27, GDPD5, ZSCAN29, IST1, TASOR2, PARP14, PAXIP1, FZD8, TOR1AIP2, GPAT4, RPA1, BKGD, NECTIN1, SREK1, ATAD2, TXNRD1,
KPNA6, RBBP5, F3, GALNT1, SMYD2, ZZEF1, HIPK2, UBE4B, SPATA7, SREBF2, ARHGAP12, CEPT1, GATAD2B, SHBG, MTRF1, TAL1, PNMT, YBX1, IK, DVL1, SHISA2, SPTY2D1, LYPLA1, ZBED3, ZBED8,
CPSF7, TUBB, CXorf58, SNU13, EHHADH, UQCRB, UQCC5, DTNB, ELP3, EXOC5, FAU, PRMT5, NELFA, SLC9A1, TRIOBP, PPP2R5E, LRCH4, TMEM231, ANKIB1, GOLGA4, G2E3, NUDT21, TERF2, RPTOR, CORO1B,
ABCF1, CBR4, CAPN15, SUMO2, LBHD1, PJA2, CMC4, NIPA1, GLA, NDE1, FXR2, DHX29, CMPK2, PTK2B, PELI1, RPS20, LEPROT, ABCB9, TUBA8, ALKBH4, ADA, NECTIN2, C1orf159, YJU2B, CHTF18,
GBF1, SPPL3, NMT1, SHLD1, OAZ3, OSBPL2, TRADD, SUGP2, STX16, DPH3, HSPB9, TLCD5, TMEM258, TAF5, DENND6B, MIOS, MTHFS, CHAF1A, TRNT1, HMGN2, GUF1, MDH1B, GABARAPL1, MAP3K4, PACSIN3,
RAPGEF6, ATN1, QSOX1, TMEM256-PLSCR3, NFS1, CCNC, PPM1M, COMMD1, CCDC39, AJUBA, LRRC40, SZT2, XRRA1, ICA1L, ATP6V1A, CPOX, SLC75A1, PLCL2, RNPS1, PLD3, SERBP1, THADA, PAM, MTLN, YPEL5,
PDGFRB, IPO4, KCTD18, TTBK2, CLDN6, DCTN1, FITM2, HS3ST4, ACAD9, HLA-F, TSN, ACIN1, FOSB, TMEM68, CALCOCO1, ZBTB1, NFKB1, LRWD1, H2BC3, YARS2, VKORC1L1, DNAJB4, BIN1, ZNF654, PTOV1,
TXNL4B, VASH2, TACO1, NAPEPLD, MYL12A, OAZ1, ANKRA2, SUMO1, PTPRM, CHKA, WASHC2A, COPS4, DPM2, RSPRY1, POLD3, KBTBD7, STK16, COX7A2, DIS3L, SDHAF3, RUVBL1, ARHGAP5, CTPS1, HNRNPUL2, METAP1,
PYCR3, TAF9, RNF187, CDCA7L, ATF1, ADISSP, GNPTAB, ALKBH3, BTBD10, ZC3H10, FYN, RNF152, TIGD5, RUFY3, SH3GLB2, LIAS, SET, ATP6V1C1, TMC6, RRN3, CCM2L, PIGB, H2AJ, AP5S1, CDC20,
ZNF274, H2AC11, KATNAL1, LZTR1, CDC42SE1, SLC35A4, GAPVD1, ARHGAP21, LPP, NOXA1, HSF2BP, TTC21B, ASB7, ATP7A, IL4I1, MEGF6, FAM234B, ARF5, MORN5, TBC1D22A, NDRG1, FBXL17, SCAF11, FAM111B, CBLL1,
ANKRD10, RBM12, DENND4A, MIS18BP1, DHRS11, GMPR2, ZNF518A, HIVEP1, NUDT9, SPG11, RGS5, WDR70, SLC10A3, METTL25, NSMCE2, ZKSCAN5, TRIM36, SLC25A37, FST, DTL, GRIPAP1, ATP6V0A1, TIGD2, NCOA5, POLR3C,
EFHC1, MPLKIP, IFTAP, TMEM263, IFI30, U2AF2, LSM14A, THTPA, NOD1, RNF43, DERL1, CDC37L1, MED19, IRS2, CNOT8, ZYX, NUDT14, FAM13A, MEF2B, UTP3, POU4F1, FAM168B, SYVN1, RNF26, SLC2A1,
MAP7D3, C15orf40, CCDC9, PIGS, LAPTM4A, GPSM2, ZFP91-CNTF, CYCS, CMC1, ERVK3-1, PRR14, FLI1, LETMD1, GNAS, SPIN4, SLC35A3, IMPA2, FHOD1, ULBP3, TIMM23B, GALNT3, HMGCL, RBM17, LGR6, HECA,
FLYWCH2, TREX1, ARMC8, ADCY3, GNAI1, GALE, MFSD12, FADS3, NLGN2, MPC2, INTS2, USP30, UNC5B, ZNF707, CCZ1B, ARPC2, KDM2B, PDE12, ZBTB9, AHCYL1, EIF2B1, NRIP1, IARS1, TACC3, PPFIA3,
LEPR, ACAD8, HS1BP3, TRUB2, FOXN2, STARD5, UFSP2, ZNF790, EPB41L4B, AMZ2, HDIP1, SRP54, CEP57, RIBC1, WDR26, ANGEL1, NFYC, ZBTB7A, ZMYM5, POLG2, TYW1, NDUFB7, KLHL21, PTPA, DOK6,
AP1M1, C8G, B4GALT2, GRID1, RCAN1, RNF167, ZNF577, TRA2B, UHRF1, CDNF, OGG1, JRK, CPS1, NME9, TXNDC5, TRABD2A, SMCR8, KIDINS220, UBE3D, MFSD8, CBX7, AP4M1, RRAS, ARIH1, MTCL2,
ACY1, SIRAL2, ASNS, ATRIP, GAB1, TPRKB, SLC27A1, LSM2, ZSWIM8, RPL7, SLC4A1AP, TBC1D1, CEP152, GLT8D1, ITGA5, SKIC2, TRIM59, FER, RBMS1, GRPEL2, EED, MYG1, UTRN, TBC1D15, CTSC,
ZNF879, RBAK-RBAKDN, GRK6, C8orf88, H2BC18, CYB5B, POLE2, MSL3, ZNF524, TSLIG1, HSPA2, AP5M1, AMMECR1L, RPRD1B, AHSA1, MRPL9, PPP2R5A, ZFP1, PPWD1, NCKAP5L, PIK3R2, PEDS1-UBE2V1, GABPA, APPL1, TSC22D1,
BCL6, CFAP418, MTCH1, ASPSCR1, PGM5, LEMD3, H2AC4, MRPS15, ADAMTS3, ENHO, ISM1, POLB, HTR7, CACNB4, GZF1, TAF15, AP2M1, DAB2IP, ECSIT, PIP4K2A, KIAA1143, ALDH7A1, FAM156A, ECD, PXMP2,
ZNF317, LPAR1, AKR1D1, MND1, SLC25A23, CTDP1, STIP1, DNAJC1, WBP2, PRKAB2, GPR153, POLA1, C17orf67, PPIL6, LARP1, ZNF837, CLEC16A, HARS2, ADAM17, PTBP1, TMEM200C, CORO7-PAM16, DBF4, PIAS2, UMPS,
RPL13A, PRKCSH, NPM3, HCFC2, ITFG1, MTO1, TRDMT1, BLOC1S3, ARAP2, SAAL1, NIPAL1, MIB1, SUGCT, CSNK1A1, ATP1B1, CDKN1B, LMTK2, RIC1, FOXRED1, PC, ATAD2B, CHD1L, MOB4, PRXL2B, PAAF1,
PRIMPOL, TTBK1, PHPT1, CPSF6, RALBP1, THYN1, FZD5, ZBTB18, MICAL1, DPP9, GKAP1, PBRM1, ZNF267, FAM151B, VAT1, LTN1, THOC6, ST6GALNAC3, GCDH, HSPA6, TRIB3, GPRASP3, GRAMD1C, ACP1, LMNB2,
TRIM28, TMEM25, TRMT10B, GAPDH, FBXL15, ARHGAP19, NDUFB5, RSPH3, PLEKHA2, RRM2B, TOPORS, DTWD1, FBXO34, CCDC186, CCDC28A-AS1, PARG, WDR31, MAP3K3, PPP3CC, JPT1, MCM9, AKIRIN1, NRROS, NT5E, LRRC4,
CNGA1, FMNL3, NAPA, ORC5, RPLP1, RFTN1, WWTR1, TTC28, RIMOC1, FBXO9, PPIG, SOS2, MPP1, CREBRF, TMEM165, MIEF2, SMIM7, MEN1, BET1, IDH1, ZMYM4, UTP25, GPT2, RTTN, GARNL3,
GPR180, ATP5PO, AP1S1, TAPBP, ZNF248, MDK, ZBTB26, LGMN, BRCA1, RBM26, HACE1, MKNK2, RRP12, RAC3, TSEN34, LSM14B, SLC37A1, GCC2, RPL24, TIRAP, DUSP10, TRIM33, GNA13, ANLN, BNIP3L,
COMMD8, MYO9B, ALG9, TRPM7, DNAJB2, TTC16, CCDC112, TMEM42, ZNF160, PARS2, RBM4B, CLPX, STRADA, FBXL5, EBAG9, HCCS, IQCK, G3BP1, RRP15, ATF7, MTHFD1L, ZNF507, ITPR3, ATG16L1, SLC35H1,
VPS28, DDX27, NUDT1, MTFR1L, USP10, MARS1, ZCWPW1, HAT1, ERCC5, ADGRF3, TGS1, LANCL1, FBXO41, PYM1, SELENOP, RUSF1, BACH1, PCNA, WDTC1, SCAND1, MAST2, FZD3, LTV1, TOR1B, FBXO45,
EPS15L1, MCM2, NME1, MEGF8, NAGK, AARS2, MALT1, ZC3H12C, TAS1R1, BTG3, MYCBP, PELP1, SLC35E2A, SPOUT1, ZNF672, LETM2, PAX8, STK11IP, PSMB4, MRPL10, SPHK1, DNAJA4, LAP3, KIAA0586, EXOSC10,
JAK3, ZNF451, CDC25A, RCHY1, IQCH, IFT43, MARCHF8, ZNF852, KLF7, GRSF1, RNASEH2B, ZNF701, CCT5, SLC25A21, H2AC14, ZNF607, USP37, MED9, COA7, GPAA1, ARF1, FCHSD2, MRPS31, BRD4, NGDN,
RHOBTB3, MAGEF1, MRPL49, NPC2, STAP2, TPRN, PMAIP1, NOSIP, CDK11A, EIF2B2, NCOA2, PSMC5, SRRD, POPDC1, TTC39C, PWWP3A, RGPD5, RNF19A, EIF2B3, MANSC1, MIPEP, ERI1, L3MBTL1, RAB5C, SERINC4,
ANKRD24, ENPP4, MRPL22, SUSD1, RPL3, PLEC, NUP85, KLHDC3, DARS1, TMEM65, MARK3, FAM78B, TONSL, CNPY4, COA3, STK25, ERCC1, GCA, MBD3, NDUFS4, TCP11L1, KLHL18, CARF, DNAJB5, MAST4,
ARID4B, LIMS1, DGUOK, SUSD6, RTKN2, TATDN3, PTPN13, B3GLCT, CAPS2, MRPS16, PRICKLE1, C1QBP, MTHFD2L, BRD2, PPM1H, COPS7A, OGFOD2, SYNRG, INTS11, C16orf46, MRPL55, SRD5A1, TTC32, CAGE1, CDC25C,
CAPZA2, DORIP1, CIAO3, DIDO1, MACROD1, EPM2AIP1, CABLES2, CERS4, ZC3H15, GSTO2, TBC1D10A, PHF24, MED13L, TLCD3A, RPS15A, ARHGAP33, AP1B1, USP38, SLC38A6, CFAP206, COPA, HERPUD2, VPS37A, RPS2, SEMA5B,
DIS3L2, SQLE, NR2C2AP, LSM8, CCDC86, THAP7, TTPAL, USP12, PIGW, PEX1, BRD3, ARL6IP1, COMMD5, CDC34, FOXJ3, EARS2, ZNF559, FRS2, ZNF174, NAALADL2, CYP2E1, VRTN, RSAD2, AKAP8, FURIN,
COX16, TRIM24, UBAP1, WWC3, C19orf48P, SATB2, RCCD1, MTG2, HAPSTR1, ZDHHC20, HIP1, DPH2, SP2, FHL3, GPATCH8, GSPT1, PIK3IP1, KIF2A, ADGRL3, PTPN23, TPM4, PGLS, ARFRP1, NABP2, UFL1,
HDAC1, CCNYL1, GRAMD1A, HENMT1, RPL27A, METTL23, PNN, TIGD4, SURF1, BCL7B, SMC1A, GID4, ERC1, SETD5, SLC6A9, SLC61A1, RRAS2, SENP6, NUTF2, RASSF5, ABCD3, GJA3, BLVRB, SELENOW, ACTN3,
TRAPPC2, JOSD1, ALMS1, DIP2A, ZNF514, DSG2, ELP6, FAM161B, TAF2, DCUN1D3, CYB5D1, BAZ2A, NEU3, HMMR, INVS, C6orf62, POLR1H, SLC35B3, PNISR, ZBTB41, TUBA4A, FBXL20, ATP2B1, HMOX2, ALDH18A1,
AGPAT1, PI4KA, MTMR14, SRPK1, MTX2, ST7, THOC5, ATP6V1H, MAZ, CTHRC1, WDR44, SPTB, UBQLN4, CDKL3, UTP4, VRK1, CDC50A, SPNS1, MRPS6, TECR, ACTR2, SPAG4, SLC25A38, ABHD16A, EGR2,
GEMIN5, ANXA5, BAP1, TM2D1, TSPAN4, CD99, KNTC1, TRAF2, CHD4, SHOX2, RECQL, CRYZ, FIBP, CCDC167, FAM227B, GALK2, CDC42BPA, DROSHA, ABITRAM, TCF19, PDAP1, SLC25A4, CCDC163, CGRRF1, EPM2A,
PCK2, ARL6IP6, PATL1, YWHAZ, DNAI1, RPL32, MRPS10, ACACB, PEAK1, DUS1L, AGPS, HADHA, PARP16, CTBP1, GPD2, MAPK8, SPDL1, RPL23A, OSBPL3, ZNF724, TRIM26, CKS2, ADGRE5, ZNF184, BRAF,
PPIF, RNASEH2C, VPS9D1, IMP4, GEN1, SIRT4, TRAPPC4, CEP350, SRM, R3HDM2, TAFA2, ATOSA, FIZ1, ZNF175, WBP4, ALKBH8, TEX264, SMDT1, MLX, TAF11, UBE2B, EPDR1, CAMSAP1, APAF1, RAB3D,
PPP1R7, HSPA4, PPP3R1, TXNL4A, IFT56, PIK3C2A, TRIM27, SSRP1, STK10, LNP1, STX11, HYCC1, CEP290, FBXO5, SLC25A15, MRPL36, MRPS27, GPR137C, ESD, ZNF419, FBXL18, EIF4G3, NEIL3, MED27, ZNF619,
IRAK3, NSUN6, AKIRIN2, ABHD17A, AGO2, SSPN, RPL9, LUC7L, ZFP69B, AGRN, CDIPT, E2F3, LPGAT1, CTSZ, SNX14, AFF1, MATCAP1, CNIH4, XTBD1, UBL3, PSMD1, PSCA, CENATAC, FUOM, ESRRA,
RPL11, SLC30A9, DPCD, TRAPPC11, UXS1, TIPARP, FBXL6, CPQ, RABL3, VPS33B, TMEM185B, PDCD2, ZNF319, MFF, CEP162, KMT2D, PRIM2, TRAPPC5, PIGO, TBKBP1, TXNDC11, EIF3B, DHX30, ANAPC5, MCM7,
MED21, NDUFAF3, EPS8, SLU7, CYRIB, KLHDC4, FAM204A, MED25, BRF2, SLC38A1, ABTB2, ZNF121, TMC8, ZNF821, FPGS, RBM27, SERP1, CRACD, BYSL, ATXN10, TMBIM4, SNRPD2, SEMA4D, PIGX, TIFA,
MRPS18C, SNRPB, GTF3C3, MDM2, PRDX4, OLA1, GMCL1, EIF4H, PGK1, RAPGEF2, IFT172, UQCC1, ARHGAP32, XPO7, ODC1, NSD2, GRK4, ERI3, KANSL2, DDX23, LRPAP1, C1orf198, EIF2S3, RCC2, ADGRL2,
DUSP2, EMC2, HNRNPLL, PNP, ZNF250, FRA10AC1, BAHCC1, ARPC3, NAA10, ZNF57, XRCC6, DACT1, RIOX1, FCF1, OTUD7B, ARL1, VPS51, PLS1, GUCD1, BRIP1, C2orf92, HNRNPU, RSPO3, MAN1C1, SLC50A1,
NFU1, FOXO6, RNF220, TTPA, XPOT, WRAP53, SMAD1, ZBTB45, PSMD13, ZC3H6, POLR2D, ZNF644, ETNK1, SLC25A28, ABHD14A, ZNF551, RALB, PEX7, NEO1, TAF1A, ZNF407, AP3S1, ZCCHC10, FLOT2, PIEZO1,
SDR39U1, TMEM186, HNRNPH2, ZNF227, LMAN2, SDF2, PLIN2, TEPSIN, IKBKG, WDPCP, CARD19, SH2B2, DCAF17, PFN4, PEX26, EDC3, RFT1, OTUD7A, NBPF12, CWF19L1, CCNK, STAM2, MAPKBP1, PABPN1, PEDS1,
ANTXR2, CHEK2, MDFIC, FLCN, RWDD2B, CNOT4, RUNDC3A, EEFSEC, TOX4, BCAS2, CRTC2, IL6R, MTERF3, DAXX, ETFDH, FAM3C, CEP72, PRRC1, KIFC2, SFMBT1, TNPO3, RHOG, BORCS5, MGAT2, PFN2,
UBL5, VPS26C, PSAT1, TPP1, H2BC15, IQGAP2, RPL21, ATP5MG, GLYR1, DMTF1, NXT2, URI1, C14orf119, KIAA0825, NCK2, CHD3, ZNF697, ZNF202, TEX261, VSIR, SNRNP200, KCTD11, CFL1, AAK1, MEGF9,
UBN1, COA8, TMEM218, MAP3K11, CGREF1, RASSF1, CDK5RAP2, NFX1, MFAP1, ATOSB, ZNF384, MRPL42, NLE1, TYSND1, WDR55, CISD1, ADAT3, GPHRB, SPCS1, IP6K1, CENPW, ATF6, RCOR3, INO80D, LRP5L,
TEC, SAR1B, REPIN1, PITPNC1, SYTL2, PLSCR3, DFFB, PGBD4, CSPP1, SSNA1

Transcription factor: CXXC1 (CXXC finger protein 1)
